Organism: Homo sapiens
Source: ChIP-Atlas target genes
Method: ChIP-seq peaks within 1 kb of the transcription start site, averaged over public experiments; at most 1,000 genes are listed

Genes ranked by mean peak score (141):
WDR74, SIRT4, RTEL1, PARD6B, NCOA3, C12orf57, TUBD1, RPS6KB1, PPM1D, H2BC21, H2AC21, H2AC20, H3C13, H2BC18, H2BC4, H2AC6, PSMD6, TRIM37, H3C15, H3C14, H2AC19, H2AC18, PFDN4, SPTSSB, ARFGEF2,
GREB1, PREX1, ABCA5, TBX2, GATA3, ZNF217, BCAS4, POLG2, H2BC5, H4C16, USP32, ATXN7, ZC3H10, FKBP4, H4C8, H2BC11, H2AC11, SMARCD2, YWHAZ, BCAS3, STX16, GSTA4, APPBP2, CYB561, NOTCH2NLA,
TEX14, RAD51C, RNFT1, NBN, AKAP1, H4C15, H4C14, PEDS1-UBE2V1, PEDS1, RNF114, ZMYND8, POLDIP3, HEXIM1, NPAS4, SUMF2, PHLDA3, BRIP1, NBPF1, DPY19L4, VPS4A, PPM1E, GTF2IRD2B, TACO1, OSGIN2, RIPK2,
PRMT6, ERN1, RNF130, LRRC37A3, AP4E1, THOC7, SECISBP2, MFAP3, FAM114A2, STX6, ATP5F1E, PLEKHF2, TRIM33, GMEB2, POLR2J3, H2AC16, FBP1, SCAMP3, NRAS, BMP7, BPTF, QTGAL, EBAG9, VPS26C, TMEM183A,
FAM227B, DTWD1, CSE1L, FUT8, XRN2, FAM133B, LAMC1, KEAP1, CLTC, TFRC, MYO5C, DDAH2, PEX39, PAIP1, TANC2, SLC27A2, KMT2E, SENP8, MYO9A, WAC, SMG8, DSTYK, BRWD1, SELENOS, PRPF40A,
ARL6IP6, AMZ2, RMND5B, AP5S1, GPHRB, SLC25A13, CAPN7, STC2, PPP6R3, ACOT4, CCDC88C, PTPMT1, CELF1, PCMTD2, PDF, AZIN1

Factor: ZNF227 (zinc finger protein 227)
